Gene set: Methylene Blue
Species: Homo sapiens
Database: Harmonizome dataset CTD Gene-Chemical Interactions
Description: An organic chloride salt that has formula C16H18N3S.Cl. (Chemical Entities of Biological Interest Ontology, CHEBI_6872)
Link: http://ctdbase.org/detail.go?type=chem&acc=D008751
Set type: chemical
Association: gene-chemical associations by manual literature curation
Measurement: association by literature curation

Genes (8):
- PGD (phosphogluconate dehydrogenase)
- MAPT (microtubule associated protein tau)
- GNRH1 (gonadotropin releasing hormone 1)
- TNF (tumor necrosis factor)
- G6PD (glucose-6-phosphate dehydrogenase)
- MAOB (monoamine oxidase B)
- GSTP1 (glutathione S-transferase pi 1)
- SLC2A1 (solute carrier family 2 member 1)
